Organism: Homo sapiens
Source: miEAA, NPInter mature

microRNAs (34):
- hsa-miR-28-3p
- hsa-miR-548s
- hsa-miR-4294
- hsa-miR-4272
- hsa-miR-4325
- hsa-miR-300
- hsa-miR-625-3p
- hsa-miR-3065-3p
- hsa-miR-186-3p
- hsa-miR-4309
- hsa-miR-3198
- hsa-miR-4271
- hsa-miR-664a-3p
- hsa-miR-150-3p
- hsa-miR-624-3p
- hsa-miR-4282
- hsa-miR-520h
- hsa-miR-520g-3p
- hsa-miR-495-3p
- hsa-miR-30b-3p
- hsa-miR-1205
- hsa-miR-151a-3p
- hsa-miR-580-3p
- hsa-miR-1184
- hsa-miR-595
- hsa-miR-1226-3p
- hsa-miR-18b-3p
- hsa-miR-607
- hsa-miR-513a-3p
- hsa-miR-656-3p
- hsa-miR-3157-5p
- hsa-miR-744-3p
- hsa-miR-648
- hsa-miR-381-3p

microRNA set: CYB5B
